GOBP_RESPONSE_TO_XENOBIOTIC_STIMULUS
Homo sapiens, MSigDB 2026.2.Hs, GO biological process

response to xenobiotic stimulus

Exact source: GO:0009410

Members (370):
AADAC, ABAT, ABCA1, ABCA2, ABCA3, ABCB1, ABCB11, ABCC1, ABCC2, ABCC3, ABCC4, ABCC5, ABCC6, ABCC8, ABCD3, ABCG5, ABCG8, ABHD10, ABL1, ACAA1, ACACB, ACER2, ACSL1, ACSM1, ACSM2B,
ADA, ADAM17, ADCYAP1R1, ADIPOQ, ADORA2A, ADRA1A, AGPAT2, AHR, AHRR, AIM2, AKR1C1, ALAD, ALAS1, ALDH2, ALDH3A1, AMELX, AMH, ANKRD1, AOC2, AOX1, ARNT, ARNT2, AS3MT, ASIC2, ASS1,
ATR, AVP, BAK1, BCAR3, BCHE, BCL2, BECN1, BGLAP, BPHL, C1orf115, CA9, CAD, CALR, CASP3, CAT, CBR1, CBR3, CCNB1, CCND1, CD38, CD69, CDH1, CDK4, CENPF, CERS1,
CES2, CES3, CHUK, CMBL, COL18A1, COL1A1, COQ7, CPS1, CPT1A, CREB1, CRHBP, CRYZ, CSAG2, CSAG3, CTNNB1, CTPS1, CYB5B, CYBA, CYBB, CYP1A1, CYP1A2, CYP1B1, CYP26A1, CYP26B1, CYP2A13,
CYP2A6, CYP2A7, CYP2B6, CYP2C18, CYP2C19, CYP2C8, CYP2C9, CYP2D6, CYP2D7, CYP2E1, CYP2F1, CYP2J2, CYP2R1, CYP2S1, CYP2U1, CYP2W1, CYP3A4, CYP3A5, CYP3A7, CYP46A1, CYP4B1, CYP4F12, CYP4F2, DNMT3A, DPYD,
DRD1, DRD2, DRD3, DUSP6, EDN1, EEF2, EFTUD2, ENO2, EPHX1, FABP3, FBN1, FBP1, FECH, FGF8, FMO2, FMO4, FMO5, FOS, FOSB, FOXO3, FYN, FZD1, FZD3, GABRG3, GAL,
GAS6, GATA3, GATA4, GATA6, GCLM, GLYAT, GNA12, GPLD1, GPR52, GRIA1, GRIN1, GRM2, GSTA1, GSTA2, GSTA3, GSTA4, GSTA5, GSTM1, GSTM2, GSTM3, GSTM4, GSTO1, GSTO2, GSTP1, GUK1,
HADH, HCN2, HDAC5, HEMK2, HMGCS2, HNF4A, HSD11B2, HSP90AA1, HTR1B, HTR2A, HTR2B, IGFBP2, IL10, IL1B, ITGA2, ITGB3, KCNC1, KCNE2, KCNH2, KCNJ11, KCNK3, KCNQ1, LCK, LCN2, LOX,
LRP8, LTA, LYN, MAP1B, MBD1, MCM7, MDK, MDM2, MEF2C, MIR1-1, MIR129-1, MIR130B, MIR133A1, MIR133B, MIR185, MIR186, MIR27B, MIR326, MIR34B, MIR378A, MIR451A, MIR495, MIR508, MIR873, MIR9-1,
MMP2, MTHFR, MYC, NAT1, NAT2, NCKAP1L, NFATC2, NFE2L2, NFKBIZ, NKX3-1, NKX6-1, NOS1, NPAS2, NPFF, NPPC, NQO1, NR1I2, NTRK1, NUDT15, OTC, OXCT1, OXSR1, PARP4, PDE2A, PDE4B,
PDX1, PFAS, PIM1, PMS1, PMS2, PNP, PON3, POR, PPM1E, PPM1F, PPOX, PPP1R9B, PRICKLE1, PRKAA1, PRKCE, PRKN, PTCH1, PTH, PTPRM, RAB6C, RAD51, RBBP9, RBM22, RBP4, REN,
RORA, RORC, RPP21, RPTOR, RYR2, S100A12, SCGB1A1, SCN11A, SEMA3C, SFRP1, SFRP2, SLC10A1, SLC19A1, SLC22A1, SLC22A12, SLC22A7, SLC26A5, SLC28A2, SLC28A3, SLC29A1, SLC29A3, SLC34A1, SLC6A11, SLC6A2, SLC6A3,
SLC6A4, SLCO1A2, SLCO1B1, SLCO1B3, SLCO1B3-SLCO1B7, SLCO1B7, SLCO2B1, SMOX, SMPD1, SOD2, SOX10, SPINK4, SRD5A1, SRD5A2, SREBF1, SRP68, SRR, SST, SUFU, SULT1A1, SULT1A2, SULT1A3, SULT1A4, SULT1B1, SULT1C3,
SULT1C4, SULT2A1, TBXA2R, TENT4A, TERF1, TFRC, TGFB1, TGFBR2, TGIF1, THBS1, TNF, TOP1, TP53, TP53I13, TPMT, TRAF3IP2, TSPO, TXNIP, UBE2B, UGT1A1, UGT1A10, UGT1A3, UGT1A4, UGT1A6, UGT1A7,
UGT1A8, UGT1A9, UGT2A1, UGT2A2, UGT2A3, UGT2B10, UGT2B11, UGT2B15, UGT2B17, UGT2B4, UGT2B7, UPP2, VAV1, VAV2, VAV3, VEGFC, VKORC1, WNK4, XPC, XPO1
